hyperaldosteronism
Homo sapiens, Harmonizome dataset DISEASES Text-mining Gene-Disease Association Evidence Scores

An adrenal gland hyperfunction disease that results in the overproduction of aldosterone by the adrenal glands. (Human Disease Ontology, DOID_446)

Set type: disease
Association: gene-disease associations from automated text-mining of biomedical literature
Measurement: association by text-mining

Genes (92):
- REN (renin)
- CYP11B2 (cytochrome P450 family 11 subfamily B member 2)
- CYP11B1 (cytochrome P450 family 11 subfamily B member 1)
- NR3C2 (nuclear receptor subfamily 3 group C member 2)
- POMC (proopiomelanocortin)
- KCNJ5 (potassium inwardly rectifying channel subfamily J member 5)
- SLC12A3 (solute carrier family 12 member 3)
- CLCNKB (chloride voltage-gated channel Kb)
- KCNJ1 (potassium inwardly rectifying channel subfamily J member 1)
- KCNK9 (potassium two pore domain channel subfamily K member 9)
- HSD11B2 (hydroxysteroid 11-beta dehydrogenase 2)
- ACE (angiotensin I converting enzyme)
- AGT (angiotensinogen)
- AVP (arginine vasopressin)
- ATP2B3 (ATPase plasma membrane Ca2+ transporting 3)
- BSND (barttin CLCNK type accessory subunit beta)
- SLC12A1 (solute carrier family 12 member 1)
- RBAK (RB associated KRAB zinc finger)
- CACNA1D (calcium voltage-gated channel subunit alpha1 D)
- ZNF226 (zinc finger protein 226)
- HSD3B1 (hydroxy-delta-5-steroid dehydrogenase, 3 beta- and steroid delta-isomerase 1)
- SLC26A3 (solute carrier family 26 member 3)
- NPPA (natriuretic peptide A)
- ATP1A4 (ATPase Na+/K+ transporting subunit alpha 4)
- SCNN1G (sodium channel epithelial 1 subunit gamma)
- ARMC5 (armadillo repeat containing 5)
- CYP11A1 (cytochrome P450 family 11 subfamily A member 1)
- KCNK3 (potassium two pore domain channel subfamily K member 3)
- CYP2B6 (cytochrome P450 family 2 subfamily B member 6)
- MGAM (maltase-glucoamylase)
- WNK4 (WNK lysine deficient protein kinase 4)
- SCNN1B (sodium channel epithelial 1 subunit beta)
- KL (klotho)
- ADD1 (adducin 1)
- PCP4 (Purkinje cell protein 4)
- ATP1A1 (ATPase Na+/K+ transporting subunit alpha 1)
- NR3C1 (nuclear receptor subfamily 3 group C member 1)
- GNA12 (G protein subunit alpha 12)
- HSD3B2 (hydroxy-delta-5-steroid dehydrogenase, 3 beta- and steroid delta-isomerase 2)
- CRY1 (cryptochrome circadian regulator 1)
- PRKAR1B (protein kinase cAMP-dependent type I regulatory subunit beta)
- TRPM6 (transient receptor potential cation channel subfamily M member 6)
- CRY2 (cryptochrome circadian regulator 2)
- WNK1 (WNK lysine deficient protein kinase 1)
- DNAH8 (dynein axonemal heavy chain 8)
- PTH (parathyroid hormone)
- PRKAR1A (protein kinase cAMP-dependent type I regulatory subunit alpha)
- FDX1 (ferredoxin 1)
- SGK1 (serum/glucocorticoid regulated kinase 1)
- SLC5A4 (solute carrier family 5 member 4)
- PBK (PDZ binding kinase)
- CALM3 (calmodulin 3)
- CALM2 (calmodulin 2)
- ZNF222 (zinc finger protein 222)
- CALM1 (calmodulin 1)
- SCNN1A (sodium channel epithelial 1 subunit alpha)
- CACNA1H (calcium voltage-gated channel subunit alpha1 H)
- INS (insulin)
- NR4A2 (nuclear receptor subfamily 4 group A member 2)
- TRPM7 (transient receptor potential cation channel subfamily M member 7)
- MEN1 (menin 1)
- CRH (corticotropin releasing hormone)
- HTR4 (5-hydroxytryptamine receptor 4)
- TRHR (thyrotropin releasing hormone receptor)
- CYTL1 (cytokine like 1)
- STAR (steroidogenic acute regulatory protein)
- NAGS (N-acetylglutamate synthase)
- DNASE1L3 (deoxyribonuclease 1L3)
- KCNE1 (potassium voltage-gated channel subfamily E regulatory subunit 1)
- CLDN8 (claudin 8)
- KCNE3 (potassium voltage-gated channel subfamily E regulatory subunit 3)
- ARRB1 (arrestin beta 1)
- NR5A1 (nuclear receptor subfamily 5 group A member 1)
- PDE11A (phosphodiesterase 11A)
- ALB (albumin)
- ABCC9 (ATP binding cassette subfamily C member 9)
- P4HTM (prolyl 4-hydroxylase, transmembrane)
- KNG1 (kininogen 1)
- SOX6 (SRY-box transcription factor 6)
- HAT1 (histone acetyltransferase 1)
- A4GALT (alpha 1,4-galactosyltransferase (P1PK blood group))
- GRM3 (glutamate metabotropic receptor 3)
- ALDOB (aldolase, fructose-bisphosphate B)
- HSD11B1 (hydroxysteroid 11-beta dehydrogenase 1)
- GIPR (gastric inhibitory polypeptide receptor)
- SIX2 (SIX homeobox 2)
- OXT (oxytocin/neurophysin I prepropeptide)
- FGF23 (fibroblast growth factor 23)
- MC2R (melanocortin 2 receptor)
- ADRB2 (adrenoceptor beta 2)
- POR (cytochrome p450 oxidoreductase)
- MLX (MAX dimerization protein MLX)
